Compound: PD081019
Species: Homo sapiens
Database: Probes & Drugs

Targets (8):
- CYP2C9 (cytochrome P450 family 2 subfamily C member 9): biochemical pActivity 5.76
- KDR (kinase insert domain receptor): biochemical pActivity 6.04
- AURKB (aurora kinase B): biochemical pActivity 7.82
- FLT3 (fms related receptor tyrosine kinase 3): biochemical pActivity 7.72
- CYP2C19 (cytochrome P450 family 2 subfamily C member 19): biochemical pActivity 5.91
- AURKA (aurora kinase A): biochemical pActivity 6.26
- CYP3A4 (cytochrome P450 family 3 subfamily A member 4): biochemical pActivity 5.12
- PLK4 (polo like kinase 4): biochemical pActivity 9.2
